# PDE

Organism: Caenorhabditis elegans
Source: WormBase anatomy annotations

Neuron class of two neurons with ciliated endings in the posterior deirid sensilla.

Genes expressed here: enriched, WBPaper00061340 (295):
C39B5.2 htz-1 gcna-1 Y45G5AM.7 lelo-3 F45E4.6 ceh-31 Y41D4A.3 Y46G5A.8 ced-11 fbxb-100 hmg-1.2 cdk-4 cdc-25.2 bub-3 gogo-1 hil-3 tofu-6 brd-1 smc-4 jbts-14 F22E5.20 epg-8 capg-2 npp-16
set-1 cav-1 T27A1.2 ify-1 Y69A2AR.28 col-111 her-1 C50F4.6 Y47G6A.31 duxl-1 erh-2 citk-2 rnr-1 mzt-1 Y47D3A.1 fbxb-43 ect-2 sdz-9 lipl-7 K03H1.7 ceh-43 apr-1 unc-39 mis-12 asp-4
hrpa-1 T14F9.2 igcm-4 cec-8 pup-2 ttc-5 smrn-1 dyf-7 let-418 fbxb-65 atz-1 hcp-2 rif-1.1 Y94H6A.3 orc-1 C16B8.4 mcm-7 fbxb-111 gmn-1 C46C11.4 ral-1 rabr-1 F21D9.11 Y71F9AL.6 C08F1.10
ctf-18 crim-1 F19G12.1 tba-6 shc-2 unc-86 spd-2 psf-3 sas-7 E01G4.5 ncam-1 hil-2 ced-4 ung-1 M03B6.4 coel-1 swsn-9 cye-1 enee-1 fbxl-2 C03D6.9 fbxb-37 frm-4 rsa-2 arrd-1
lin-32 agr-1 cdk-1 fbxc-19 Y37E3.30 Y27F2A.8 fbxb-44 ceh-8 W04A8.1 mdss-1 rba-1 Y71F9AL.7 swsn-4 mel-28 orc-3 pola-1 clc-31 clec-266 klp-19 fbxb-54 tost-1 lin-35 cdl-1 C24H12.2 F49B2.9
fbxc-18 citk-1 skpt-1 E02C12.11 Y75B8A.18 T04H1.5 pri-1 mab-20 ced-8 cyd-1 sws-1 C02B10.3 C06E1.1 AH9.3 fbxb-70 Y17D7C.6 F26F4.8 kvs-2 cks-1 bub-1 unc-84 cyb-1 his-24 sptf-1 mes-4
tpxl-1 smc-3 nssp-59 mom-5 div-1 fbxb-45 lin-17 ham-1 rab-10 C06E7.4 plk-1 C27A7.5 hlh-3 ZK1248.19 F54D5.5 T04D1.2 pri-2 wee-1.3 rig-5 fbxb-10 zen-4 kle-2 Y17G9B.2 skr-21 igcm-3
sld-5 cdh-12 clec-113 K02B12.2 aspm-1 C09G4.4 nop-1 ins-3 cht-1 air-1 hcp-6 cyb-3 M01D1.12 tag-342 ccb-2 top-2 C40A11.4 cutl-29 kbp-1 ndc-80 zyg-1 elof-1 lin-53 M110.9 fbxb-66
kbp-2 fbxb-102 let-504 rfc-4 sdz-14 ceh-32 F19G12.3 toe-2 hcp-3 ZK930.6 C36B1.14 spdl-1 T23C6.4 skr-19 F33H2.3 ska-3 F40G9.6 ugt-50 cutl-20 dex-1 Y51H4A.1 T16A1.10 snr-3 fbxb-42 fbxb-41
knl-2 fbxb-18 Y23H5A.2 hst-2 rsa-1 cpf-1 cdt-1 Y64G10A.7 smu-2 ces-2 fbxb-105 M01B12.4 vab-3 frm-2 sto-1 C43D7.8 mix-1 lron-11 sdz-10 mcm-4 unc-61 bmk-1 F53H1.4 rfc-3 C08F1.6
F58F9.1 pif-1 R04A9.7 nssp-75 hcp-1 cya-1 pold-2 T25E12.6 thk-1 air-2 hmg-6 T05H4.11 sox-2 him-10 chaf-1 C39E9.12 ctf-8 sem-5 F44F1.6 sdz-4 fbxb-8 F19B10.1 fzy-1 sas-5 F54E7.9
sap-49 ins-2 hcp-4 riok-1 C05G5.5 F48E3.6 scc-1 cec-5 knl-3 Y51H7C.15 sgo-1 gfi-3 pcn-1 ztf-11 csc-1 wapl-1 C24H12.1 bath-38 lem-3 aqp-6

Genes expressed here: enriched, WBPaper00061340; WBPaper00061651 (4):
ast-1, C04A11.2, hmg-1.1, tbb-4

Genes expressed here: enriched, WBPaper00061651 (154):
aip-1 aldo-1 amt-3 arl-3 arrd-23 asic-1 B0205.13 B0205.14 bas-1 bbs-2 bbs-5 bbs-8 ben-1 C01G5.25 C06C3.3 C18B2.4 C24A3.2 C27A2.8 C32D5.8 C33A12.4 C44B11.6 C49G7.10 cah-6 cap-2 cat-1
cat-2 cat-4 cct-1 cct-2 cct-4 cct-5 cct-6 cct-7 cdd-2 cdka-1 cebp-1 ceph-41 chdp-1 che-11 che-13 cil-7 clp-4 cmd-1 daf-41 dat-1 del-8 dyf-1 dyf-3 dyf-6 E04F6.10
F07H5.3 F07H5.4 F09E10.7 F13H10.6 F17A9.4 F20D1.3 F37C4.5 F38B7.3 F49E12.8 F49E2.5 F56F11.1 F58H7.1 F59F3.6 flp-12 flp-25 flp-33 glam-3 glb-19 gpc-2 gst-39 gst-40 gst-7 his-35 his-72 hsp-1
hsp-16.2 hsp-16.21 hsp-16.41 hsp-70 hsp-90 ift-20 ift-74 ift-81 ifta-2 K04C2.3 K07C10.3 ldh-1 lfi-1 lgg-1 lin-24 lin-39 linc-25 lntl-1 M60.4 mcp-1 mfsd-6 msa-1 nlp-55 nlp-88 nra-1
nssp-15 nssp-28 nssp-67 oaz-1 osm-5 par-5 pcbd-1 pmpl-1 pnc-1 prdx-2 qdpr-1 rab-3 rfip-1 saeg-2 shw-1 snap-1 snb-1 sqst-1 sup-36 T10B5.4 T23B3.2 T23F2.3 T28B8.4 tba-1 tba-2
tba-9 tbb-2 tbx-2 tpan-1 tppp-1 tsp-8 twk-25 twnk-1 txt-13 ubq-1 unc-108 unc-32 unc-41 unc-54 unc-69 vha-10 vha-13 vha-16 vps-32.1 W01B11.6 W03G11.4 W05H12.1 Y102A11A.9 Y94H6A.10 Y97E10AL.1
Y97E10C.1 ZC21.10 zchc-1A zip-2

Further genes annotated to more specific terms (189):
ZK185.2, dop-1, srz-85, bbs-4, plr-1, F09E10.6, nekl-4, W01B11.1, sulp-2, nphp-4, tmem-218, inx-12, die-1, ceh-39, ceh-38, sax-3, T08G11.3, D1065.3, pqm-1, mtm-9, tub-1, alr-1, npr-40, F56F3.7, nssp-86,
nssp-73, twk-3, egl-43, cat-6, K10C2.2, trp-4, C40H1.8, cfh-1, dyf-18, tmem-107, exp-1, fmi-1, mapk-15, trpa-1, K08F8.7, del-3, ceh-44, C50B8.5, F53A2.1, flp-4, ceh-88, T21C9.11, irk-2, npr-21, unc-115,
F35D2.3, ten-1, F58H1.5, dyf-2, wdr-60, dop-2, F23C8.13, paf-1, F46F2.5, C05D9.4, pals-8, F32D1.3, glb-28, ceh-30, npr-1, bbs-9, pdf-1, ZK757.10, tiam-1, maph-9, unc-62, C54H2.4, unc-73, gcy-37, nssp-2,
ceh-20, fbxc-41, kin-32, gpa-18, che-3, mstr-2, lgc-54, F13E6.2, xbx-1, hlh-13, tmem-189, egl-15, nlp-45, Y17D7C.9, F08G12.1, atat-2, T07D10.1, hot-6, F09E10.1, tmem-138, egl-23, acs-24, pkc-1, srv-27, ift-139,
tag-89, R10F2.4, zfh-2, dyf-13, R12G8.1, nlp-68, unc-9, ptp-8, ace-1, ceh-58, best-23, ifta-1, irld-65, mks-3, T02C1.1, efhc-1, ceh-41, nas-3, mgl-1, F46B3.2, ztf-6, ceh-100, nphp-2, gpa-16, hlh-25,
ser-2, tsp-17, lgc-49, osm-12, ceh-82, lon-2, lgc-53, F47G4.5, nlp-69, ZC13.2, R11G1.1, osm-6, dyf-11, F13D12.8, lgc-41, ZK54.3, wrt-9, K02E10.6, flp-14, ceh-48, rabr-2, ceh-89, nas-13, mksr-2, bbs-1,
osm-1, mir-124, H42K12.3, arl-13, T20B6.2, inx-3, npr-37, che-2, ZC449.8, F18G5.6, R07E5.17, marg-1, egl-36, F46F2.4, ceh-21, lips-1, C43H6.6, mec-17, ceh-74, ida-1, che-12, F45H10.5, clc-7, dyf-5, lgc-20,
lin-29, del-2, exc-7, twk-46, srt-69, R11G1.7, twk-43, C29F7.1, mks-5, unc-53, F59B10.2, daf-7, C09E7.10, gar-3

Identifier: WBbt:0006747
Parent terms: is a dopaminergic neuron; is a deirid neuron
Child terms with annotated genes: PDER (74); PDEL (249)
